protein O-linked mannosylation (GO:0035269)
Danio rerio, FishEnrichr library GO Biological Process 2018

Set type: genes annotated to a Gene Ontology biological process

Genes (9):
b4gat1, crppa, dpm1, large1, large2, pomgnt2, pomt1, pomt2, rxylt1
